Organism: Xenopus laevis
Source: Alliance of Genome Resources disease annotations
Evidence codes: IEA electronic annotation

Associated genes (2):
- cftr.S (cystic fibrosis transmembrane conductance regulator S homeolog): implicated via orthology, IEA based on CFTR (Hsa)
- cftr.L (cystic fibrosis transmembrane conductance regulator L homeolog): implicated via orthology, IEA based on CFTR (Hsa)

Disease: autosomal recessive congenital bilateral absence of vas deferens
A congenital bilateral absence of vas deferens that has material basis in homozygous or compound heterozygous mutation in the CFTR gene on chromosome 7q31.2.
Identifier: DOID:0111864
Synonyms: congenital bilateral aplasia of vas deferens from CFTR mutation
Parent terms: is a autosomal recessive disease; is a congenital bilateral absence of vas deferens
